Organism: Homo sapiens
Source: miEAA, MNDR precursor

microRNAs (98):
hsa-mir-941-4 hsa-mir-512-1 hsa-mir-376a-1 hsa-mir-516b-2 hsa-mir-513a-1 hsa-mir-30c-2 hsa-mir-26a-1 hsa-mir-320b-1 hsa-mir-378d-2 hsa-mir-521-2 hsa-mir-129-2 hsa-mir-516a-1 hsa-mir-1285-2 hsa-mir-103a-2 hsa-mir-19b-1 hsa-mir-376a-2 hsa-mir-129-1 hsa-mir-320c-1 hsa-mir-509-3 hsa-mir-519a-1 hsa-mir-450a-1 hsa-mir-153-2 hsa-mir-9-2 hsa-mir-513a-2 hsa-mir-941-1
hsa-mir-103a-1 hsa-mir-26a-2 hsa-mir-3179-3 hsa-mir-518a-2 hsa-mir-103b-2 hsa-mir-194-1 hsa-mir-3130-2 hsa-mir-548d-2 hsa-mir-153-1 hsa-mir-105-1 hsa-mir-550b-1 hsa-mir-514a-3 hsa-mir-30c-1 hsa-mir-550b-2 hsa-mir-329-1 hsa-mir-514a-2 hsa-mir-1233-1 hsa-mir-515-2 hsa-mir-1302-5 hsa-mir-548a-1 hsa-mir-378d-1 hsa-mir-194-2 hsa-mir-1302-4 hsa-mir-1302-1 hsa-mir-3179-1
hsa-mir-320c-2 hsa-mir-133a-2 hsa-mir-1302-3 hsa-mir-3179-2 hsa-mir-516a-2 hsa-mir-1302-6 hsa-mir-550a-1 hsa-mir-512-2 hsa-mir-526a-1 hsa-mir-1302-8 hsa-let-7f-1 hsa-mir-19b-2 hsa-mir-550a-3 hsa-mir-548a-3 hsa-let-7f-2 hsa-mir-103b-1 hsa-mir-1302-7 hsa-mir-509-1 hsa-mir-1302-2 hsa-mir-519a-2 hsa-mir-24-1 hsa-mir-1233-2 hsa-mir-92a-1 hsa-mir-133a-1 hsa-mir-521-1
hsa-mir-550a-2 hsa-mir-9-1 hsa-mir-548a-2 hsa-mir-518a-1 hsa-mir-92a-2 hsa-mir-941-3 hsa-mir-509-2 hsa-mir-128-2 hsa-mir-320d-1 hsa-mir-320d-2 hsa-mir-450a-2 hsa-mir-1285-1 hsa-mir-329-2 hsa-mir-516b-1 hsa-mir-515-1 hsa-mir-105-2 hsa-mir-514a-1 hsa-mir-526a-2 hsa-mir-24-2 hsa-mir-320b-2 hsa-mir-128-1 hsa-mir-548d-1 hsa-mir-3130-1

microRNA set: Non-small cell lung carcinoma
